Organism: Homo sapiens
Source: miEAA, NPInter mature

microRNAs (32):
hsa-miR-648 hsa-miR-141-3p hsa-miR-498-5p hsa-miR-4302 hsa-miR-522-3p hsa-miR-523-3p hsa-miR-519a-3p hsa-miR-16-1-3p hsa-miR-20a-3p hsa-miR-518e-3p hsa-miR-302c-3p hsa-miR-877-3p hsa-miR-664a-3p hsa-miR-200a-3p hsa-miR-520c-3p hsa-miR-518f-3p hsa-miR-663b hsa-miR-582-3p hsa-miR-518d-3p hsa-miR-492 hsa-miR-576-3p hsa-miR-519b-3p hsa-miR-519c-3p hsa-miR-328-3p hsa-miR-143-3p
hsa-miR-4303 hsa-miR-224-3p hsa-miR-205-3p hsa-miR-526a-5p hsa-miR-210-3p hsa-miR-452-3p hsa-miR-1267

microRNA set: DIRC2
